Disease: lip cancer
Species: Rattus norvegicus
Database: Rat Genome Database disease ontology annotations
Identifier: DOID:8564
Synonyms: malignant neoplasm of commissure of lip; malignant neoplasm of external lip, not specified as upper or lower; malignant neoplasm of labial commissure of lip; malignant neoplasm of lip; malignant neoplasm of lip, external; malignant neoplasm of lip, inner aspect
Parent terms: is a oral cavity cancer; is a Lip Neoplasms
Evidence codes: ISO sequence orthology

Genes annotated directly (1):
- Il10 (interleukin 10): ISO PMID:26723902
